Organism: Homo sapiens
Source: Enrichr library Rummagene transcription factors
Set type: gene sets mined from supplementary tables of open-access papers
Resource: https://rummagene.com/

Genes (93):
OPN3 ICOSLG MS4A1 USP6NL IRF8 VAV2 CD19 CLIC4 TSPAN3 DNAJC10 DNMBP EBF1 NIPAL4 UVRAG TRAK1 TRIO WDR11 LAMC1 AMFR QRSL1 ZNF532 METTL25B APPL1 RHBDD1 HYCC1
SNX29P2 CLCN6 ATP10D RHOBTB2 JADE3 FGD2 ADAM28 NEK8 FAM3C SMC6 BANK1 ARHGAP17 CCDC106 BLNK BCL11A SNX29 GUCD1 MTSS1 KMO CXXC5 BEND4 PRICKLE1 LARGE1 SNX8 CCDC50
DRAM2 CD74 PTK2 CRB2 CD72 HLA-DMA MYO1E CYB561A3 SIDT2 LAMA5 HDAC9 FOXP4 CD22 EPB41L2 HLA-DOA DMXL1 GGA2 FCER2 ITPR1 GNA12 MTCL2 TCF4 RFX5 KHDRBS2 TAGLN
SWAP70 PRKCE ZNF318 TXNDC5 GANC MOB3B AFF3 KBTBD8 KLHL14 MEF2C HLA-DMB PNOC MCM5 DEXI FARP2 CACFD1 SIPA1L3 CIITA

Set: PMC4196925-pone.0109760.s005.xlsx-Supp Table 1 Genes In Immune mo-IRF8 Mod IRF8
Study: PMC4196925
